Organism: Homo sapiens
Source: PanglaoDB
Organ: Pancreas
Germ layer: Endoderm

Canonical markers (42):
- AKR1C3 (aldo-keto reductase family 1 member C3)
- ALDH1A3 (aldehyde dehydrogenase 1 family member A3)
- AMBP (alpha-1-microglobulin/bikunin precursor)
- ANXA4 (annexin A4)
- AQP1 (aquaporin 1 (Colton blood group))
- CCL2 (C-C motif chemokine ligand 2)
- CFB (complement factor B)
- CFTR (CF transmembrane conductance regulator)
- CLDN1 (claudin 1)
- CLDN10 (claudin 10)
- CLDN4 (claudin 4)
- CTSH (cathepsin H)
- CXCL2 (C-X-C motif chemokine ligand 2)
- DCDC2 (doublecortin domain containing 2)
- DEFB1 (defensin beta 1)
- GDF15 (growth differentiation factor 15)
- HHEX (hematopoietically expressed homeobox)
- HNF1B (HNF1 homeobox B)
- KRT19 (keratin 19)
- KRT20 (keratin 20)
- KRT7 (keratin 7)
- LAMB3 (laminin subunit beta 3)
- LGALS4 (galectin 4)
- MMP7 (matrix metallopeptidase 7)
- MUC1 (mucin 1, cell surface associated)
- PDLIM3 (PDZ and LIM domain 3)
- PDX1 (pancreatic and duodenal homeobox 1)
- PERP (p53 apoptosis effector related to PMP22)
- PIGR (polymeric immunoglobulin receptor)
- S100A10 (S100 calcium binding protein A10)
- SERPINA3 (serpin family A member 3)
- SERPINA5 (serpin family A member 5)
- SERPING1 (serpin family G member 1)
- SLC3A1 (solute carrier family 3 member 1)
- SLPI (secretory leukocyte peptidase inhibitor)
- SPP1 (secreted phosphoprotein 1)
- TACSTD2 (tumor associated calcium signal transducer 2)
- TFF1 (trefoil factor 1)
- TFF2 (trefoil factor 2)
- TSPAN8 (tetraspanin 8)
- VTCN1 (V-set domain containing T cell activation inhibitor 1)
- WFDC2 (WAP four-disulfide core domain 2)

Other markers (1):
ONECUT1

Cell type: Ductal cells
